# unknown

Organism: Homo sapiens
Source: Harmonizome dataset GeneRIF Biological Term Annotations
Set type: biological term
Association: gene-biological term associations from literature-supported statements describing functions of genes
Measurement: association by literature curation

Genes (485):
ABCA1, ABCA4, ABCB1, ABCB4, ABCC5, ABCC6, ABCG2, ABCG8, ABO, ACACA, ACADM, ACE2, ACVRL1, ADAM10, ADAR, ADARB1, ADD2, ADIPOQ, ADM, AFG3L2, AHRR, AIP, AKT1, AKT2, AKT3,
ALAS2, ALK, ALOX12B, ALPL, AMFR, AMH, ANXA10, AOC3, APCS, APOA1, APOE, APOM, APP, AR, ARF6, ARHGAP35, ARHGEF6, ARX, ASXL1, ATAD3A, ATAD3B, ATAD3C, ATP1A3, B2M, B3GALT5,
BAG1, BBS1, BCL6, BHLHE40, BIRC5, BIRC7, BMPR1A, BRAF, BRCA1, BRCA2, BRD4, BST2, BTK, C19orf12, C4BPA, C4BPB, C9orf72, CA9, CALCA, CAPNS1, CARM1, CASP2, CASP5, CBX5, CCL11,
CCL19, CCL3, CD1D, CD209, CD22, CD27, CD38, CD81, CDC73, CDH1, CDH13, CDH17, CDH5, CDK5, CDK5R1, CDK5R2, CDK8, CDKN2A, CDX2, CETP, CFTR, CHEK2, CHUK, CLCN5, CLDN16,
CLIC4, CPB2, CPS1, CRISP3, CRP, CTC1, CTNNB1, CTSL, CXCL8, CYB5A, CYP1A1, CYP21A2, CYTH2, DAXX, DDIT3, DDX1, DHX32, DICER1, DKK3, DMD, DMP1, DNAJB11, DNMT1, DOCK2, DPP4,
EFNB3, EGFR, EGR1, ELAVL1, ELMO1, ENDOV, EPO, ERAP1, ERAP2, ERBB2, ERBB4, ERCC3, ESR1, ESR2, EWSR1, EYA1, F5, F8, FANCD2, FANCI, FBLIM1, FBP1, FBXW7, FCER1A, FCGR2B,
FCN2, FFAR2, FGA, FGF2, FGF23, FGG, FH, FIP1L1, FLT1, FOXC2, FOXO1, FTCDNL1, FXYD3, G6PD, GAA, GATA6, GBA1, GBP1, GCK, GDF15, GFAP, GH1, GHRL, GJB2, GJB3,
GJB4, GJB6, GLS2, GLTP, GNAS, GREM1, GRHL3, GRN, GSN, HAMP, HAS2, HAVCR2, HBA1, HCAR2, HDAC5, HEXB, HIF1AN, HIP1R, HJV, HK2, HLA-A, HLA-C, HLTF, HM13, HMGA1,
HNF1B, HNF4A, HOPX, HOXD13, HPRT1, HSD17B2, HSD3B7, HSPA5, HSPA9, HSPB1, HSPD1, IFNB1, IFT88, IGF1, IGF2, IKBKB, IKBKE, IL17A, IL1A, IL22, IL22RA1, IL4, IL6, INCENP, IPMK,
IRF3, ITGA7, ITGA8, ITGAM, ITGB2, JAG1, JAK2, JUN, KAT2B, KCNQ1, KDR, KEAP1, KHK, KIF7, KISS1, KIT, KRAS, KRIT1, KRT13, LAMC2, LCK, LCN2, LEP, LETM1, LGR4,
LHCGR, LILRB1, LORICRIN, LOXL1, LRRC8A, LRRC8B, LRRC8C, LRRC8D, LRRC8E, LRRK2, LY6K, MAPK1, MAPK6, MAPT, MBL2, MECP2, MEF2A, MEF2D, MEFV, MEN1, MET, MID1IP1, MIR182, MIR183, MIR217,
MIR31, MIR96, MLLT11, MME, MMP13, MMP9, MPO, MSLN, MTA1, MUTYH, MVP, MYB, MYC, MYCN, MYH2, MYO15A, MYOC, N4BP2, NBPF3, NCAM1, NCOA3, NCR1, NELFA, NELFB, NELFCD,
NELFE, NFATC4, NFE2L2, NFIX, NFKB1, NISCH, NKX2-1, NKX2-2, NKX3-1, NLRP3, NMU, NOD2, NOS2, NOTCH1, NOTCH2, NOTCH3, NPPB, NPR1, NR3C1, NR3C2, NRG1, NUCB2, OPA1, PARK7, PAX8,
PDCD1, PDGFRA, PHEX, PIK3CA, PIK3CG, PIP5K1C, PLAGL1, PLAU, PLEKHA8, PLEKHG4, PML, PMP22, POLH, POLI, POLRMT, PON1, POU2F1, POU5F1, PPIA, PPP2R5C, PRKACB, PRNP, PROS1, PRPH, PSCA,
PSEN1, PSEN2, PSME3, PTBP1, PTEN, PTGS2, PTK6, PTPN13, PTPRC, PTTG1, PTX3, PXDN, PXN, RAB7A, RAF1, RAI1, RASGRP1, RASSF1, RBM10, RBM3, RBMX, RELA, RETN, REX1BD, RHOA,
RHOC, RHOD, RIGI, RMND5A, RNF10, RNF34, RNR2, ROBO1, RORC, RPAP1, RPS3, RSPO4, RTN3, RUBCN, RUVBL2, RYR1, S100A8, S100A9, SAFB, SAFB2, SCN1A, SCN5A, SDC1, SDHB, SERPINA3,
SERPIND1, SETD7, SFPQ, SGO1, SH2D1A, SIRT1, SIX1, SIX5, SKP2, SLAMF6, SLC19A2, SLC26A4, SLC2A4, SLC30A8, SLC4A1, SLC6A4, SLC6A8, SLIT2, SMPD1, SMYD3, SNCA, SOCS1, SOD1, SOD2, SP1,
SREBF1, STAT1, STAT3, STBMS1, SULT1A1, SULT1A2, SVEP1, SYK, TAC1, TAF1, TAF9, TALDO1, TAP1, TBC1D24, TBK1, TBX4, TCF7L1, TCF7L2, TDO2, TERT, TFAP2A, TFF1, TH, THEMIS, TIMP3,
TMEM126A, TMEM70, TMEM9, TMEM97, TNF, TNFRSF14, TNFRSF1A, TNFSF14, TP53, TP63, TPP2, TRIM25, TSLIG1, TTR, TUBB4B, UCP3, UGT1A1, UHRF1, UPK2, USF1, USP33, USP7, VDR, VEGFA, WAPL,
WAS, XDH, XIAP, XIST, XPO5, ZBTB16, ZNF804A, ZP1, ZP2, ZP3
